TG(18:0/20:5(5Z,8Z,11Z,14Z,17Z)/20:3(5Z,8Z,11Z))
Homo sapiens, Harmonizome dataset HMDB Metabolites of Enzymes

Link: http://www.hmdb.ca/metabolites/HMDB45379
Set type: metabolite
Association: protein-metabolite associations by manual literature curation
Measurement: association by literature curation

Genes (34):
- APOA1 (apolipoprotein A1)
- APOA4 (apolipoprotein A4)
- APOA5 (apolipoprotein A5)
- APOB (apolipoprotein B)
- APOC3 (apolipoprotein C3)
- APOE (apolipoprotein E)
- CD36 (CD36 molecule (CD36 blood group))
- CEL (carboxyl ester lipase)
- CES1 (carboxylesterase 1)
- CETP (cholesteryl ester transfer protein)
- CPT1A (carnitine palmitoyltransferase 1A)
- CPT1B (carnitine palmitoyltransferase 1B)
- CPT2 (carnitine palmitoyltransferase 2)
- DGAT1 (diacylglycerol O-acyltransferase 1)
- DGAT2 (diacylglycerol O-acyltransferase 2)
- LIPA (lipase A, lysosomal acid type)
- LIPC (lipase C, hepatic type)
- LIPE (lipase E, hormone sensitive type)
- LIPF (lipase F, gastric type)
- LIPG (lipase G, endothelial type)
- LPL (lipoprotein lipase)
- MGLL (monoglyceride lipase)
- MOGAT1 (monoacylglycerol O-acyltransferase 1)
- MOGAT2 (monoacylglycerol O-acyltransferase 2)
- MOGAT3 (monoacylglycerol O-acyltransferase 3)
- MTTP (microsomal triglyceride transfer protein)
- P4HB (prolyl 4-hydroxylase subunit beta)
- PLB1 (phospholipase B1)
- PNLIP (pancreatic lipase)
- PNLIPRP1 (pancreatic lipase related protein 1)
- PNLIPRP2 (pancreatic lipase related protein 2 (gene/pseudogene))
- PNPLA3 (patatin like domain 3, 1-acylglycerol-3-phosphate O-acyltransferase)
- PNPLA4 (patatin like domain 4, phospholipase and triacylglycerol lipase)
- SLC27A1 (solute carrier family 27 member 1)
